PMC2954716__F4
Homo sapiens, Harmonizome dataset PFOCR Pathway Figure Associations 2023

Developmental Programming: Differential Effects of Prenatal Testosterone Excess on Insulin Target Tissues. (Pathway Figure Optical Character Recognition, )

Study: PMC2954716
Link: https://pfocr.wikipathways.org/figures/PMC2954716__F4.html
Set type: pathway

Genes (9):
EIF4E FOXO1 GSK3A GSK3B IRS1 IRS2 MTOR PDE3B RICTOR
